PMC10960062__F7
Homo sapiens, Harmonizome dataset PFOCR Pathway Figure Associations 2024

Trans-omic analysis reveals opposite metabolic dysregulation between feeding and fasting in liver associated with obesity (Pathway Figure Optical Character Recognition, )

Study: PMC10960062
Link: https://pfocr.wikipathways.org/figures/PMC10960062__F7.html
Set type: pathway
Association: protein-pathway associations extracted from figures in published literature
Measurement: association by literature curation

Genes (35):
- ACLY (ATP citrate lyase)
- ACO1 (aconitase 1)
- ACO2 (aconitase 2)
- BRD4 (bromodomain containing 4)
- CEBPA (CCAAT enhancer binding protein alpha)
- CEBPB (CCAAT enhancer binding protein beta)
- CLOCK (clock circadian regulator)
- CREB1 (cAMP responsive element binding protein 1)
- CREBBP (CREB binding lysine acetyltransferase)
- CS (citrate synthase)
- DHTKD1 (dehydrogenase E1 and transketolase domain containing 1)
- EP300 (EP300 lysine acetyltransferase)
- FOXA1 (forkhead box A1)
- GABPA (GA binding protein transcription factor subunit alpha)
- GPS2 (G protein pathway suppressor 2)
- HNF4A (hepatocyte nuclear factor 4 alpha)
- HSF1 (heat shock transcription factor 1)
- IDH2 (isocitrate dehydrogenase (NADP(+)) 2)
- IDH3G (isocitrate dehydrogenase (NAD(+)) 3 non-catalytic subunit gamma)
- MDH1 (malate dehydrogenase 1)
- MDH2 (malate dehydrogenase 2)
- NCOA2 (nuclear receptor coactivator 2)
- NR1D1 (nuclear receptor subfamily 1 group D member 1)
- NR3C1 (nuclear receptor subfamily 3 group C member 1)
- ONECUT1 (one cut homeobox 1)
- PBRM1 (polybromo 1)
- PCK2 (phosphoenolpyruvate carboxykinase 2, mitochondrial)
- PPARG (peroxisome proliferator activated receptor gamma)
- RAD21 (RAD21 cohesin complex component)
- RORA (RAR related orphan receptor A)
- SDHA (succinate dehydrogenase complex flavoprotein subunit A)
- SUCLG2 (succinate-CoA ligase GDP-forming subunit beta)
- TAF3 (TATA-box binding protein associated factor 3)
- TBP (TATA-box binding protein)
- TF (transferrin)
